Mixed PDB:200045 4Skin mix1 4Skin Fibro
Homo sapiens, Enrichr library ProteomicsDB 2020

Set type: proteins with high abundance in a cell line or tissue by mass spectrometry
Resource: https://www.proteomicsdb.org/

Genes (371):
A2M, AASS, ABCD4, ABCG2, ABHD4, ACAT2, ACSS3, ADAT1, ADD2, AGPAT4, AHDC1, ALDH1L1, ALDH1L2, ALG12, ALPL, AMOT, ANKRD46, ANPEP, ANTXR1, ANXA13, AP1AR, APOE, ARAP2, ARG2, ARHGAP39,
ARHGAP8, ARMCX2, ATP2B4, B3GALT6, BAIAP2, BANP, BCL9, BNIP2, BRD1, BRD3, BSG, C1GALT1C1, C1orf198, CADPS2, CALD1, CAMKV, CAPN5, CASZ1, CAV1, CBX2, CBX4, CCDC127, CD72, CDC42EP2, CDCA7L,
CDK17, CEP250, CGNL1, CHD7, CHEK2, CHST14, CHTOP, CNN2, CNRIP1, COL12A1, COL18A1, COL1A1, COL1A2, COL4A1, COL4A2, COL5A1, COL5A2, COL6A1, COL6A2, COL6A3, CPVL, CRABP1, CRABP2, CRTAP, CRYAB,
CSNK1A1, CSPG4, CSPP1, CTNND1, CTSC, CTSV, CWF19L2, CXADR, CYP2S1, DDX17, DHCR24, DNAAF10, DNAJB4, DNAJB5, DNAJB6, DNMT3A, DNMT3B, DPPA4, DSTYK, DYNLT1, ECHDC3, EEPD1, EHD2, ELAVL1, ELOC,
ENG, ENPP1, EPB41L5, EPC1, EPHA1, EVI5, EXOSC4, FAAP100, FADS2, FAM114A1, FAP, FARP1, FBLN1, FBN1, FBXL17, FBXO11, FCER1G, FCGRT, FDFT1, FERMT2, FEZ2, FGF2, FKBP8, FMN1, FN1,
FRAS1, FSD1L, FURIN, FUT4, FZD7, GALC, GALNT5, GCSH, GGT7, GJA1, GNAI2, GPC1, GPC4, GPC6, GPRC5B, GPSM2, HASPIN, HDAC2, HNRNPC, HNRNPL, HNRNPM, HNRNPU, HPDL, HSD11B2, HSD17B12,
HSD17B4, HSPA13, HSPB6, HSPG2, IGF1R, IGF2BP1, IGF2BP2, IGFBP7, IL6ST, INO80, ITGA5, ITGB8, JARID2, KANK2, KAT5, KDM2B, KHDRBS3, KIF13A, KIF16B, KIRREL1, KYAT3, L1TD1, LAMA1, LAMA4, LAMB1,
LAMB2, LAMTOR1, LARP6, LATS1, LBH, LIN28A, LIN7A, LLGL1, LOX, LRP1, LSS, LUM, LZTS2, MACROH2A2, MANSC1, MAPK7, MAPK8IP3, MCL1, MDK, MEST, MFGE8, MKRN1, MMP14, MOXD1, MPDZ,
MRC2, MRPL51, MRS2, MSI1, MSRB3, MTA3, MYADM, MYO9A, NADSYN1, NAV1, NCOA4, NDEL1, NDUFA13, NDUFAB1, NDUFB4, NIN, NLN, NLRP2, NME4, NOS1AP, NR2F6, NRP1, NT5DC2, NT5E, NUS1,
OCRL, OGDHL, OPHN1, ORC1, P3H3, P3H4, P4HA2, PALM3, PARD3, PARP1, PARP2, PARVA, PATZ1, PCOLCE, PCSK9, PCYOX1, PDGFRB, PDHB, PEAK1, PGM5, PHC1, PHF12, PHYH, PLCL2, PLXNA2,
POFUT4, POLI, PPM1L, PPP1R9A, PPT2, PRCP, PRODH, PRSS8, PTBP2, PTK7, PTPRG, PTPRS, PXDN, PZP, QKI, RAB23, RAB3B, RALGPS2, RAP1GAP, RBFOX2, RBL1, RBPMS, RBPMS2, RCN3, RCOR2,
RERE, RGL2, RHBDF2, RIT1, RND3, RNF149, RPL11, RPL5, RPS26, RPS27A, RPS6KC1, RRAS2, RREB1, SACM1L, SAMD4A, SBF2, SECISBP2, SEMA4C, SENP6, SEPTIN2, SERPINB9, SERPINE2, SERPINH1, SESTD1, SH3BP4,
SH3BP5L, SIK2, SLC12A4, SLC25A1, SLC25A26, SLC25A32, SLC2A3, SLC30A5, SLC39A10, SLC39A8, SMPD1, SNTB2, SNX14, SOS2, SPIN1, SRGAP1, SRSF3, SRSF7, STARD13, SUGP2, SYDE1, SYNC, TAGLN, TBX3, TCHP,
TEAD1, TMED3, TNC, TNRC6C, TNS1, TOMM7, TPCN1, TRERF1, TRIOBP, TRPM7, TTC14, TTC21B, TTC28, TUBB2A, TUBB2B, TXNDC15, TYW1, UACA, UBN2, UBP1, UBR3, USP40, VANGL2, VASN, VIM,
VPS13D, WLS, WNT5A, WRAP73, XPR1, YIPF5, ZBTB1, ZBTB2, ZBTB35, ZFP62, ZMYM2, ZNF121, ZNF219, ZNF462, ZNF48, ZNF512, ZNF516, ZNF532, ZNF644, ZNF691, ZNF770
